# DIXDC1

Organism: Homo sapiens
Source: miEAA, miRTarBase mature

microRNAs (4):
hsa-miR-582-3p hsa-miR-16-5p hsa-miR-582-5p hsa-miR-615-3p
